Disease: syndromic X-linked intellectual disability Snyder type
Species: Homo sapiens
Database: Alliance of Genome Resources disease annotations
Description: A syndromic X-linked intellectual disability characterized by mild to profound intellectual disability, facial asymmetry, marfanoid habitus, asthenic habitus, unsteady gait, thickened lower lip, nasal dysarthic speech, narrow or cleft palate, osteoporosis, kyphoscoliosis, long great toes, short stature, pectus carinatum, and myopia that has material basis in mutation in the SMS gene on chromosome Xp22.
Identifier: DOID:0060802
Synonyms: MRXSSR; SMS-related condition; SMS-related disorder; Snyder-Robinson mental retardation syndrome; Snyder-Robinson syndrome; spermine synthase deficiency
Parent terms: is a syndromic X-linked intellectual disability; is a X-linked recessive disease
Evidence codes: IAGP association of genotype and phenotype; IEA electronic annotation

Associated genes (1):
- SMS (spermine synthase): implicated, IAGP | implicated via orthology, IEA based on Sms (Dme)
